HP_BRADYCARDIA
Homo sapiens, MSigDB 2026.2.Hs, Human Phenotype Ontology

Bradycardia. A slower than normal heart rate (in adults, slower than 60 beats per minute). [https://orcid.org/0000-0002-0736-9199]

Exact source: HP:0001662

Members (100):
- DST (dystonin)
- ABCA3 (ATP binding cassette subfamily A member 3)
- CASQ2 (calsequestrin 2)
- COQ9 (coenzyme Q9)
- TG (thyroglobulin)
- TANGO2 (transport and golgi organization 2 homolog)
- USP18 (ubiquitin specific peptidase 18)
- KCNA5 (potassium voltage-gated channel subfamily A member 5)
- GFM2 (GTP dependent ribosome recycling factor mitochondrial GFM2)
- GLUL (glutamate-ammonia ligase)
- LAMA3 (laminin subunit alpha 3)
- KCNJ2 (potassium inwardly rectifying channel subfamily J member 2)
- PAX8 (paired box 8)
- BRAT1 (BRCA1 associated ATM activator 1)
- SFTPB (surfactant protein B)
- ANK2 (ankyrin 2)
- SCN4A (sodium voltage-gated channel alpha subunit 4)
- POU1F1 (POU class 1 homeobox 1)
- UQCRFS1 (ubiquinol-cytochrome c reductase, Rieske iron-sulfur polypeptide 1)
- PRKAG2 (protein kinase AMP-activated non-catalytic subunit gamma 2)
- GNB2 (G protein subunit beta 2)
- GBE1 (1,4-alpha-glucan branching enzyme 1)
- ACY1 (aminoacylase 1)
- PRDX1 (peroxiredoxin 1)
- LMNA (lamin A/C)
- CAV3 (caveolin 3)
- GNB5 (G protein subunit beta 5)
- EMD (emerin)
- SCN9A (sodium voltage-gated channel alpha subunit 9)
- EFEMP2 (EGF-like fibulin extracellular matrix protein 2)
- LHX4 (LIM homeobox 4)
- POPDC1 (popeye domain cAMP effector 1)
- MYL4 (myosin light chain 4)
- KCNH2 (potassium voltage-gated channel subfamily H member 2)
- CALM2 (calmodulin 2)
- CACNA1D (calcium voltage-gated channel subunit alpha1 D)
- IFNG (interferon gamma)
- TSC2 (TSC complex subunit 2)
- MPV17 (mitochondrial inner membrane protein MPV17)
- NPPA (natriuretic peptide A)
- NDUFA8 (NADH:ubiquinone oxidoreductase subunit A8)
- HESX1 (HESX homeobox 1)
- DMRT2 (doublesex and mab-3 related transcription factor 2)
- NFU1 (NFU1 iron-sulfur cluster scaffold)
- LIPT1 (lipoyltransferase 1)
- CACNA1C (calcium voltage-gated channel subunit alpha1 C)
- LHX3 (LIM homeobox 3)
- SLC25A20 (solute carrier family 25 member 20)
- KCNQ1 (potassium voltage-gated channel subfamily Q member 1)
- FAAP100 (FA core complex associated protein 100)
- TM2D3 (TM2 domain containing 3)
- TLL1 (tolloid like 1)
- MTO1 (mitochondrial tRNA translation optimization 1)
- ECHS1 (enoyl-CoA hydratase, short chain 1)
- HEPHL1 (hephaestin like 1)
- DUOX2 (dual oxidase 2)
- TNNI3K (TNNI3 interacting kinase)
- SLC5A5 (solute carrier family 5 member 5)
- IYD (iodotyrosine deiodinase)
- TWNK (twinkle mtDNA helicase)
- ACTA1 (actin alpha 1, skeletal muscle)
- LAMC2 (laminin subunit gamma 2)
- PROP1 (PROP paired-like homeobox 1)
- SCN5A (sodium voltage-gated channel alpha subunit 5)
- SCO2 (synthesis of cytochrome C oxidase 2)
- POPDC2 (popeye domain cAMP effector 2)
- TMEM43 (transmembrane protein 43)
- HCN4 (hyperpolarization activated cyclic nucleotide gated potassium channel 4)
- SGO1 (shugoshin 1)
- ALPK3 (alpha kinase 3)
- LAMB3 (laminin subunit beta 3)
- NDUFA2 (NADH:ubiquinone oxidoreductase subunit A2)
- CALM3 (calmodulin 3)
- DUOXA2 (dual oxidase maturation factor 2)
- CACNA2D1 (calcium voltage-gated channel auxiliary subunit alpha2delta 1)
- TPO (thyroid peroxidase)
- COQ4 (coenzyme Q4)
- GLYCTK (glycerate kinase)
- FEM1B (fem-1 homolog B)
- CRELD1 (CRELD disulfide isomerase 1)
- TBX5 (T-box transcription factor 5)
- MYO1H (myosin IH)
- KCNE1 (potassium voltage-gated channel subfamily E regulatory subunit 1)
- GRIN1 (glutamate ionotropic receptor NMDA type subunit 1)
- SLC4A3 (solute carrier family 4 member 3)
- DES (desmin)
- SFTPC (surfactant protein C)
- TSHR (thyroid stimulating hormone receptor)
- DHDDS (dehydrodolichyl diphosphate synthase subunit)
- DOLK (dolichol kinase)
- MMACHC (metabolism of cobalamin associated C)
- CAVIN1 (caveolae associated protein 1)
- TSHB (thyroid stimulating hormone subunit beta)
- TRPM4 (transient receptor potential cation channel subfamily M member 4)
- ASXL1 (ASXL transcriptional regulator 1)
- TNNT2 (troponin T2, cardiac type)
- SCO1 (synthesis of cytochrome C oxidase 1)
- PPA2 (inorganic pyrophosphatase 2)
- TSPYL1 (TSPY like 1)
- HTRA2 (HtrA serine peptidase 2)
